# abnormal b cell apoptosis

Organism: Mus musculus (genes given as human orthologs)
Source: Harmonizome dataset MPO Gene-Phenotype Associations
Set type: phenotype
Association: gene-phenotype associations from phenotyping studies of knockout mice
Measurement: association by various assays depending on phenotype

change in the timing or the number of B cells undergoing programmed cell death (Mammalian Phenotype Ontology, MP_0008781)

Genes (37):
- BCL2 (BCL2 apoptosis regulator)
- SPIB (Spi-B transcription factor)
- DUSP4 (dual specificity phosphatase 4)
- PTPN22 (protein tyrosine phosphatase non-receptor type 22)
- BCL2L11 (BCL2 like 11)
- SPPL2A (signal peptide peptidase like 2A)
- SFN (stratifin)
- BMF (Bcl2 modifying factor)
- PELI1 (pellino E3 ubiquitin protein ligase 1)
- TERC (telomerase RNA component)
- FCGR2B (Fc gamma receptor IIb)
- STAT6 (signal transducer and activator of transcription 6)
- FNIP1 (folliculin interacting protein 1)
- PLCG2 (phospholipase C gamma 2)
- SYK (spleen associated tyrosine kinase)
- SH3BP2 (SH3 domain binding protein 2)
- FAIM (Fas apoptotic inhibitory molecule)
- PKN1 (protein kinase N1)
- CXCL12 (C-X-C motif chemokine ligand 12)
- ETS1 (ETS proto-oncogene 1, transcription factor)
- CXCR4 (C-X-C motif chemokine receptor 4)
- OTUD7B (OTU deubiquitinase 7B)
- MYC (MYC proto-oncogene, bHLH transcription factor)
- POU2AF1 (POU class 2 homeobox associating factor 1)
- CD22 (CD22 molecule)
- SMAD3 (SMAD family member 3)
- BLNK (B cell linker)
- FAS (Fas cell surface death receptor)
- BIRC3 (baculoviral IAP repeat containing 3)
- NFKBIA (NFKB inhibitor alpha)
- PARP14 (poly(ADP-ribose) polymerase family member 14)
- SMAD7 (SMAD family member 7)
- TLR2 (toll like receptor 2)
- NFKBID (NFKB inhibitor delta)
- S1PR2 (sphingosine-1-phosphate receptor 2)
- CASP2 (caspase 2)
- PRKCD (protein kinase C delta)

Link: http://www.informatics.jax.org/searches/Phat.cgi?id=MP:0008781
